Disease: Heart Injuries
Species: Homo sapiens
Database: Comparative Toxicogenomics Database
Identifier: MESH:D006335

Therapeutic target genes (1):
- ALDH2 (aldehyde dehydrogenase 2 family member): PMID 23500772

Marker or mechanism genes (3):
- MIRLET7F-2: PMID 31570982
- MYL1 (myosin light chain 1): PMID 19854236
- TNNT2 (troponin T2, cardiac type): PMID 19854236
